Structure: embryonic/larval Malpighian tubule Type II cell
Species: Drosophila melanogaster
Database: Alliance of Genome Resources curated wild-type expression
Description: Type II cell of the embryonic/larval Malpighian tubules. These cells show a cuboidal-shaped morphology.
Identifier: FBbt:00001907
Synonyms: larval Malpighian tubule stellate cell; larval Malpighian tubule Type II cell; larval SC
Parent terms: is a embryonic/larval specialized Malpighian tubule cell; is a Malpighian tubule Type II cell

Genes expressed here (5):
- TkR99D (Tachykinin-like receptor at 99D): (third instar larval stage, immunohistochemistry) PMID:16193493
- Zip89B (Zinc/iron regulated transporter-related protein 89B): (third instar larval stage, in situ reporter) PMID:26545796
- tsh (teashirt): (third instar larval stage, immunohistochemistry) PMID:23404107; (first instar larval stage, in situ reporter) PMID:20209436; 2 more
- Lkr (Leucokinin receptor): (third instar larval stage, in situ reporter) PMID:30457986
- hth (homothorax): (embryonic stage 16, immunohistochemistry) PMID:23821438
